Gene list: NCI-H250
Species: Homo sapiens
Database: Harmonizome dataset COSMIC Cell Line Gene Mutation Profiles
Description: disease: carcinoma; classic small cell lung cancer (lung primary) (Cell Line Ontology, CLO_0008078)
Set type: cell line
Association: gene-cell line associations by mutation of gene in cell line
Measurement: gene mutation by data aggregation

Genes (1008):
ABCA12, ABCA13, ABCC5, ABHD14B, ABI3BP, ACACB, ACAD10, ACAD11, ACAN, ACIN1, ACMSD, ACP4, ACSBG2, ACSM5, ACTB, ACTG2, ACTR1B, ADAM12, ADAM32, ADAMTS16, ADAMTS20, ADAMTS3, ADAMTS9, ADAMTSL3, ADAP1,
ADCK1, ADCY3, ADCY8, ADGRB3, ADGRG4, ADGRL3, ADGRV1, ADH7, AGR2, AHCYL2, AHDC1, AHNAK2, AK4, AK7, AKR1E2, ALS2, ANAPC7, ANK1, ANK2, ANKRD17, ANO2, ANXA10, ARFGAP3, ARFGEF3, ARHGAP44,
ARHGEF10L, ARHGEF40, ARMC3, ARSI, ARSK, ART1, ASCC3, ASXL3, ATAD5, ATG2B, ATP10A, ATP13A3, ATP1A2, ATP5MC2, ATP7A, ATR, BACH2, BAX, BCHE, BMP1, BMP4, BMPR2, BPI, BRINP3, BRPF1,
BRSK2, BSG, BTLA, C1QL1, C2CD3, C7, CA6, CACNA1B, CACNA1C, CACNA1E, CACNA1G, CACNA1S, CACNA2D1, CALCR, CALD1, CAND2, CAP2, CAPN14, CAPNS2, CARMIL1, CASP12, CASR, CAVIN1, CCDC102B, CCDC136,
CCDC14, CCDC150, CCDC183, CCDC33, CCDC38, CCDC54, CCDC88B, CCDC92, CCDC97, CCL25, CCN3, CCND2, CCNK, CCNYL3, CCT8L2, CD177, CD200R1, CD96, CDH11, CDH13, CDH2, CDH6, CDH7, CDHR1, CELA2A,
CELF6, CEP41, CEP68, CFAP144, CFAP251, CFAP74, CHD1, CHD2, CHD7, CHFR, CHIA, CHKA, CHMP4B, CHRM1, CHRNA6, CHST1, CHST5, CLASP2, CLCN4, CLDN25, CLEC11A, CLEC4G, CLIP1, CLSPN, CLTA,
CMKLR1, CNGA4, CNKSR2, CNPY4, CNTN2, CNTN3, CNTN4, CNTN5, CNTN6, CNTNAP3B, CNTNAP4, CNTNAP5, COA3, COL17A1, COL20A1, COL4A4, COL5A2, COL6A5, COL6A6, COQ9, CORO6, COX16, CPNE4, CPNE8, CPXM1,
CR1L, CRACD, CRAT, CRISPLD1, CRMA, CRPPA, CSF1R, CSMD1, CSMD3, CSRNP1, CSRNP3, CST1, CTNND2, CTSA, CTSH, CTSL, CUBN, CUTC, CWF19L2, CYP11B1, CYP1A2, CYP2S1, CYP3A4, CYTIP, DBX1,
DCC, DCDC1, DCP1B, DCPS, DCUN1D3, DDX12P, DDX60L, DEDD, DEK, DENND1C, DGCR6, DGKB, DGKH, DGKI, DHRS3, DHX34, DHX38, DHX58, DIAPH2, DIS3L2, DLGAP2, DNAAF2, DNAH11, DNAH14, DNAH2,
DNAH3, DNAH5, DNAH6, DNAH9, DNAJB12, DNER, DNMT3A, DNMT3B, DOCK10, DOCK11, DOCK2, DOCK6, DPM1, DRC1, DSC3, DSCAML1, DSEL, DSG1, DSPP, DST, DYM, EBF3, ECM2, EEA1, EFCAB5,
EFCC1, EGFR, EGLN3, ELP3, EML2, ENTPD6, EP400P1, EPC2, EPHA1, EPHA4, EPPK1, EPX, ERBB4, ERI1, ERN1, ESPL1, ESYT2, EVL, EXOC6, EZH1, F11R, F5, F7, FAM110C, FAM120B,
FAM131C, FAM180A, FAM181A, FAM90A20, FANCA, FBLN1, FBP1, FBXL2, FCN1, FCN2, FCRL2, FCRL6, FER1L6, FEZF1, FLG, FLT1, FLYWCH1, FMN2, FNDC3B, FOLH1B, FOXD4L1, FOXG1, FOXP2, FREM1, FREM3,
FRMD4B, FRMPD1, FRRS1, FRS3, FRYL, FSHR, FTH1P19, FUT5, GABRR1, GADL1, GALNT13, GAPT, GAPVD1, GARNL3, GBP6, GDPD4, GFI1B, GGTLC2, GH1, GHR, GIMAP6, GIP, GLB1L3, GLG1, GLI3,
GMEB2, GNB2, GNE, GNPNAT1, GOLGA6A, GOLGA8IP, GOLGB1, GOSR2, GPHN, GPR139, GPR160, GRAMD1A, GRIA1, GRID2, GRIK4, GRIN2A, GRM1, GRM7, GRM8, GSG1L, GTF2I, GXYLT1, GYG1, GZMB, H2AJ,
H3C1, H3C2, HADHA, HAO1, HAUS5, HECW1, HELZ2, HEPHL1, HERC2, HGD, HIPK4, HLA-DRB1, HMGCS2, HOXB1, HOXC10, HSPA8, HSPB9, HTR6, HYDIN, IFI44, IFT172, IGSF22, IGSF3, IGSF9B, IL16,
IL17RD, IL4R, IMPG2, ING5, INHBC, INPPL1, INSC, INTS2, IQCB1, IQCF6, IQCK, IQSEC3, IRGC, IRS4, IRX2, ISL1, ISOC2, ITFG2, ITGA10, ITGAD, ITGAM, ITPR1, JPH1, JPH3, JRKL,
KANK4, KANSL2, KARS1, KAT6B, KBTBD12, KCNC1, KCNQ2, KDM2A, KEL, KIAA1549, KIAA1671, KIDINS220, KIF16B, KIF26A, KIF2B, KIT, KLHDC7A, KLHL14, KLHL31, KLHL38, KLHL40, KLK10, KPNA7, KRT20, KRT6B,
KRTAP10-12, KRTAP10-7, KRTAP4-5, KRTAP4-8, KRTAP8-1, KRTAP9-1, L3MBTL1, LACTB, LAMB4, LAMC3, LARGE2, LARP1, LARP4, LAT, LEKR1, LILRB2, LILRB3, LIM2, LINGO2, LINS1, LIX1L, LMTK2, LONRF2, LOXL2, LPA,
LPIN1, LRGUK, LRP1, LRP1B, LRRC55, LRRC66, LRRCC1, LRRK1, LRRN1, LRRTM4, LTB4R2, LTBP2, MACC1, MADD, MAGEB6, MAP3K9, MAPK4, MAPK8IP3, MARCHF2, MARCHF6, MARCO, MATCAP1, MBD4, MC5R, MDC1,
MDGA2, ME3, MED12L, MED13, MEF2D, MEGF10, MEGF8, MELTF, METTL25B, MFHAS1, MFRP, MGMT, MMP19, MMP3, MMRN2, MON2, MPDZ, MPPED1, MRAP2, MRGPRF, MROH2A, MROH2B, MSGN1, MSR1, MTERF3,
MTUS1, MTUS2, MUC12, MUC16, MUC17, MUC21, MUC4, MUC6, MUCL3, MUSK, MXRA5, MYCBP2, MYF6, MYH11, MYH4, MYLK, MYLK4, MYO1A, MYO3A, MYO7A, MYOD1, MYOM2, MYOM3, NAA50, NBN,
NBPF10, NBPF14, NBPF9, NCAM2, NCKAP5L, NDOR1, NDUFC2, NEB, NEFM, NELL2, NEXMIF, NFATC2, NFATC4, NFS1, NGFR, NID2, NKAIN2, NLGN4X, NLRP13, NLRP14, NLRP5, NLRP8, NMD3, NNT, NOBOX,
NOL8, NOM1, NPC1, NPHP3, NPHS1, NPIPB15, NRAP, NRDC, NRSN1, NRXN3, NSUN3, NTAN1, NTNG2, NUP205, NUP62, NUTM2F, NXPE2, NXPH1, OC90, OCM2, OCRL, OPHN1, OPLAH, OR10A2, OR10A3,
OR10K1, OR13J1, OR1A1, OR1L1, OR1S2, OR2A5, OR2L1P, OR2L2, OR2M4, OR2M5, OR2M7, OR2T27, OR2T33, OR2V2, OR3A1, OR4A13P, OR4C15, OR4D6, OR4F15, OR4M1, OR4N4, OR51I2, OR51Q1, OR52I1, OR56B1,
OR5A1, OR5AN1, OR5H15, OR5H2, OR6C6, OR8H1, OR8H2, OR8H3, OR8K5, OR9A4, OS9, OSBPL6, OTOF, OTOG, OTUD7A, OXCT1, PABPC1, PACSIN1, PAK5, PALLD, PALM2AKAP2, PAMR1, PAPPA, PARD3B, PASD1,
PBRM1, PCDH15, PCDH17, PCDHAC1, PCDHG@, PCDHGA1, PCDHGA10, PCDHGA11, PCDHGA12, PCDHGA3, PCDHGA4, PCDHGA5, PCDHGA6, PCDHGA7, PCDHGA8, PCDHGA9, PCDHGB1, PCDHGB2, PCDHGB3, PCDHGB4, PCDHGB6, PCDHGB7, PCDHGC3, PCDHGC4, PCDHGC5,
PCED1B, PCSK6, PDCD6, PDE3B, PDE4DIP, PDGFRA, PDIA4, PDLIM5, PDPR, PDXP, PEF1, PGAP1, PGGHG, PGM5, PGR, PHRF1, PI4K2B, PIGF, PIK3R1, PINX1, PITPNM2, PJA2, PKN1, PLA1A, PLAGL2,
PLCG2, PLCH1, PLCH2, PLCXD2, PLCXD3, PLEKHG3, PLEKHH3, PLIN4, PLPPR4, PLPPR5, PLXNA2, PLXNA4, PMFBP1, PMVK, PNPLA7, POLR2B, POM121, POM121L12, POM121L2, POTEA, POTEI, POU2F3, PPP2R1A, PPP2R2C, PPP3CB,
PPRC1, PRAMEF11, PRAP1, PRDM10, PRELP, PRICKLE1, PRKCB, PRKD2, PRKRA, PROS1, PRR12, PRRC2C, PRSS21, PRSS36, PRUNE2, PSAPL1, PSKH1, PSME4, PTEN, PTH1R, PTH2R, PTPN23, PTPN3, PTPRD, PTPRK,
PTPRN2, PXDN, PXDNL, PXN, PYGB, QKI, QRICH2, RAB18, RAB25, RALGAPA2, RAPGEF2, RARB, RASAL1, RAX2, RB1, RBMS2, RCOR3, RCSD1, RCVRN, REG1B, REG3G, RELN, REPIN1, REXO1, RFPL3,
RFX3, RFX4, RGS16, RGS7, RHOT1, RIOX2, RLF, RNASE9, RNF150, RNF17, ROR2, RP1L1, RRBP1, RSAD1, RSPO2, RSRC1, RYR1, SAP130, SATB2, SAXO1, SBDS, SCEL, SCIN, SCN11A, SCN3B,
SCN8A, SCUBE1, SCUBE3, SDK1, SDSL, SEC16A, SEMA3D, SEMA4D, SEMA5B, SGIP1, SH3BP4, SH3GLB1, SHANK1, SHCBP1L, SHKBP1, SIGLEC10, SIGLEC12, SIGLEC16, SIGLEC5, SIGLEC8, SIRAL2, SKA1, SKAP2, SLC10A2, SLC12A5,
SLC13A2, SLC13A3, SLC17A2, SLC18A1, SLC19A3, SLC1A6, SLC22A13, SLC22A14, SLC22A5, SLC25A25, SLC25A40, SLC26A3, SLC26A7, SLC30A8, SLC38A6, SLC4A1, SLC4A2, SLC4A4, SLC5A6, SLC6A15, SLC6A16, SLC6A17, SLC6A20, SLC6A8, SLC7A9,
SLF2, SMC2, SMG6, SNRNP200, SNTG1, SNX18, SNX32, SORBS2, SORCS1, SOX17, SP4, SPAG9, SPANXN2, SPATA31F1, SPDYC, SPEF2, SPEG, SPG7, SPHK2, SPNS1, SPOCK3, SPON1, SPRR1A, SRCAP, SRP68,
SRPX, ST6GAL2, STAG1, STAT6, STEAP2, STK38L, STMN3, STRIP1, STS, STYXL1, STYXL2, SUN3, SV2A, SYNE1, SYT5, SYTL2, TAC1, TAFA1, TAGLN3, TAS1R3, TATDN1, TATDN2, TBC1D10C, TBC1D29P, TBC1D4,
TBCK, TBL1Y, TCIRG1, TCP10L2, TCTN3, TEC, TECPR1, TEK, TEKT4, TENT5A, TESK2, TEX10, TFAM, TFAP2A, TFAP2D, TG, TGFBRAP1, TGM6, THSD7A, THSD7B, TIGIT, TJAP1, TLE4, TMC1, TMC3,
TMEM130, TMEM131L, TMEM132C, TMEM143, TMEM169, TMEM80, TMEM94, TMLHE, TNFRSF1A, TNFRSF8, TNFRSF9, TNFSF8, TNK2, TNNT1, TNP1, TNS3, TOPBP1, TOR1AIP1, TP53, TRAM1L1, TRAPPC4, TRIM3, TRIM48, TRIM49, TRIM49C,
TRIM51, TRPC4, TRPM1, TRPM4, TRPM8, TRRAP, TSC2, TSHZ1, TTN, TUBG1, TUT7, TYK2, TYR, UBE2Z, UBQLN3, UBR4, UGGT2, UGT1A1, UGT1A10, UGT1A3, UGT1A4, UGT1A5, UGT1A6, UGT1A7, UGT1A8,
UGT1A9, UGT2A3, UGT3A2, ULK4, UNC5D, UNC79, UPF3A, USP17L2, UVSSA, VARS1, VCAN, VPS33A, VWA5B1, VWF, WDFY3, WDR33, WDR35, WDR45B, WDR53, WDR87, WDSUB1, WFDC10A, WFIKKN2, WIPI2, XIRP2,
ZBTB45, ZC3H4, ZCCHC2, ZDHHC19, ZEB1, ZFHX4, ZFP36L2, ZIC1, ZIM3, ZNF132, ZNF142, ZNF233, ZNF284, ZNF292, ZNF335, ZNF365, ZNF43, ZNF568, ZNF569, ZNF585A, ZNF66, ZNF713, ZNF790, ZNF804A, ZNF814,
ZNF816, ZNF831, ZNF84, ZNF841, ZNF878, ZNFX1, ZSCAN23, ZSWIM3
